GO term: heparan-alpha-glucosaminide N-acetyltransferase activity
Species: Macaca mulatta
Database: Gene Ontology annotations
Description: Catalysis of the reaction: alpha-D-glucosaminyl-[heparan sulfate](n) + acetyl-CoA = N-acetyl-alpha-D-glucosaminyl-[heparan sulfate](n) + CoA + H+.
Identifier: GO:0015019
Parent terms: is a N-acetyltransferase activity
Aspect: molecular function
Evidence codes: IBA biological aspect of ancestor

Genes annotated directly (1):
- POMK (protein O-mannose kinase): enables, IBA
